Organism: Drosophila melanogaster
Source: Alliance of Genome Resources disease annotations
Evidence codes: IEA electronic annotation

Associated genes (1):
- SAK (Sak kinase): implicated via orthology, IEA based on PLK4 (Hsa)

Disease: microcephaly and chorioretinopathy 2
A syndrome that is characterized by delayed psychomotor development, visual impairment, and short stature and has material basis in homozygous mutation in the PLK4 gene.
Identifier: DOID:0080106
Synonyms: MCCRP2; Microcephaly and Chorioretinopathy, Autosomal Recessive, 2
Parent terms: is a autosomal recessive disease; is a Microcephaly and Chorioretinopathy
